FAM227B
Homo sapiens, miEAA, NPInter mature

microRNAs (4):
hsa-miR-3139 hsa-miR-371a-3p hsa-miR-433-3p hsa-miR-892c-3p
